Gene set: Abnormal Blood Vessel Morphology (MP:0001614)
Species: Mus musculus
Database: Enrichr library KOMP2 Mouse Phenotypes 2022
Set type: genes associated with a phenotype
Resource: https://www.mousephenotype.org/

Genes (30):
- Grhl2 (grainyhead like transcription factor 2)
- Fgfr1op2 (FGFR1 oncogene partner 2)
- Tcf21 (transcription factor 21)
- Six1 (sine oculis-related homeobox 1)
- Nog (noggin)
- Hacd1 (3-hydroxyacyl-CoA dehydratase 1)
- Bbs1 (Bardet-Biedl syndrome 1)
- Adamts1 (ADAM metallopeptidase with thrombospondin type 1 motif 1)
- Ncor2 (nuclear receptor co-repressor 2)
- Got2 (glutamatic-oxaloacetic transaminase 2, mitochondrial)
- Phgdh (3-phosphoglycerate dehydrogenase)
- Ssr1 (signal sequence receptor, alpha)
- Tgfbr3 (transforming growth factor, beta receptor III)
- Wdfy3 (WD repeat and FYVE domain containing 3)
- Slc12a5 (solute carrier family 12, member 5)
- Mllt10 (myeloid/lymphoid or mixed-lineage leukemia; translocated to, 10)
- Faf2 (Fas associated factor family member 2)
- Arhgap28 (Rho GTPase activating protein 28)
- Folr1 (folate receptor alpha)
- Rad9a (RAD9 checkpoint clamp component A)
- Eef1d (eukaryotic translation elongation factor 1 delta)
- Gnptab (N-acetylglucosamine-1-phosphate transferase, alpha and beta subunits)
- Uggt1 (UDP-glucose glycoprotein glucosyltransferase 1)
- Ebf2 (early B cell factor 2)
- Aff4 (AF4/FMR2 family, member 4)
- Maf (MAF bZIP transcription factor)
- Tbx20 (T-box 20)
- Krit1 (KRIT1, ankyrin repeat containing)
- Jun (Jun proto-oncogene, AP-1 transcription factor subunit)
- Pigq (phosphatidylinositol glycan anchor biosynthesis, class Q)
